Defective B3GAT3 causes JDSSDHD
Homo sapiens, Harmonizome dataset Reactome Pathways 2024

Link: https://reactome.org/PathwayBrowser/#/R-HSA-3560801
Set type: pathway
Association: protein-pathway associations from curated pathways
Measurement: association by literature curation

Genes (20):
- AGRN (agrin)
- B3GAT3 (beta-1,3-glucuronyltransferase 3)
- BCAN (brevican)
- BGN (biglycan)
- CSPG4 (chondroitin sulfate proteoglycan 4)
- CSPG5 (chondroitin sulfate proteoglycan 5)
- DCN (decorin)
- GPC1 (glypican 1)
- GPC2 (glypican 2)
- GPC3 (glypican 3)
- GPC4 (glypican 4)
- GPC5 (glypican 5)
- GPC6 (glypican 6)
- HSPG2 (heparan sulfate proteoglycan 2)
- NCAN (neurocan)
- SDC1 (syndecan 1)
- SDC2 (syndecan 2)
- SDC3 (syndecan 3)
- SDC4 (syndecan 4)
- VCAN (versican)
